Organism: Danio rerio
Source: FishEnrichr library GO Biological Process 2018
Set type: genes annotated to a Gene Ontology biological process

Genes (31):
- amer1 (APC membrane recruitment protein 1)
- caprin2 (caprin family member 2)
- dmxl2 (Dmx like 2)
- fam53b (family with sequence similarity 53 member B)
- fgf3 (fibroblast growth factor 3)
- fgf8a (fibroblast growth factor 8a)
- fto (FTO alpha-ketoglutarate dependent dioxygenase)
- grk5 (G protein-coupled receptor kinase 5)
- lgr4 (leucine rich repeat containing G protein-coupled receptor 4)
- lypd6 (LY6/PLAUR domain containing 6)
- net1 (neuroepithelial cell transforming 1)
- nlk1 (nemo-like kinase, type 1)
- nlk2 (nemo-like kinase, type 2)
- nrarpa (NOTCH regulated ankyrin repeat protein a)
- nrarpb (NOTCH regulated ankyrin repeat protein b)
- nup62l (nucleoporin 62 like)
- rnf146 (ring finger protein 146)
- rnf25 (ring finger protein 25)
- rspo1 (R-spondin 1)
- rspo2 (R-spondin 2)
- rspo3 (R-spondin 3)
- sfrp1a (secreted frizzled-related protein 1a)
- sfrp5 (secreted frizzled-related protein 5)
- tnfaip3 (tumor necrosis factor, alpha-induced protein 3)
- tnksa (tankyrase, TRF1-interacting ankyrin-related ADP-ribose polymerase a)
- tnksb (tankyrase, TRF1-interacting ankyrin-related ADP-ribose polymerase b)
- tpbg1b (trophoblast glycoprotein 1b)
- ugdh (UDP-glucose 6-dehydrogenase)
- wnt8a (wingless-type MMTV integration site family, member 8a)
- zranb1a (zinc finger, RAN-binding domain containing 1a)
- zranb1b (zinc finger, RAN-binding domain containing 1b)

Gene list: positive regulation of Wnt signaling pathway (GO:0030177)
